Organism: Mus musculus
Source: CellMarker 2.0
Tissue: Brain
Condition: normal

Marker genes (2):
- Ccr2 (C-C motif chemokine receptor 2): experiment (PMID 34311763)
- Ly6c1 (lymphocyte antigen 6 family member C1): experiment (PMID 34311763)

Cell type: Inflammatory macrophage, Brain
Papers: High-parameter cytometry unmasks microglial cell spatio-temporal response kinetics in severe neuroinflammatory disease. Journal of neuroinflammation 2021 (PMID 34311763)
